Organism: Homo sapiens
Source: Enrichr library ARCHS4 TFs Coexp
Set type: genes whose expression correlates most with the named gene across public RNA-seq samples
Resource: http://amp.pharm.mssm.edu/archs4

Genes (299):
AC004953.1, AC007365.4, AC016629.7, ADCYAP1, ADGRG1, AFDN, AGPAT4, ANKRD33, ANKS1B, APBA2, APC2, APLP1, ARHGAP33, ARHGEF9, ARK2C, ARL3, ATAT1, ATCAY, ATOH1, ATP5MC2, ATP5MGL, AUTS2, BARHL2, BASP1, BEND5,
BEX1, BEX2, BRSK2, BTBD17, C14orf132, CABP7, CACNA1A, CACNA2D1, CACNB3, CADPS, CARMIL3, CASTOR3P, CBFA2T2, CCDC184, CCDC34, CCDC88A, CCER2, CDKN1C, CELF3, CELF4, CELF5, CELSR3, CERK, CH17-5A7.1, CHD7,
CHRNA4, CHST8, CIBAR1, CNIH2, CNTFR, CNTN2, COPS9, CPE, CPNE9, CRMP1, CSNK1E, CTD-2574D22.6, CTNNA2, CTNND2, CTXN1, CUTA, CXXC4, DACH1, DCC, DCLK2, DDAH2, DISP3, DLGAP4, DLL3, DMRTA2,
DNER, DPYSL3, DPYSL4, DPYSL5, DRAXIN, DRC5, DRD2, DTX3, DUSP8, DYNC1I2, EBF3, EFS, ELAVL2, ELAVL3, ELAVL4, ELFN1, EOMES, FAM171A2, FANCB, FAXC, FBLL1, FIMP1, FLACC1, FNDC5, FZD3,
GABARAP, GAD2, GADD45G, GAL3ST4, GAP43, GDAP1L1, GDF11, GDI1, GDPD1, GJD2, GKAP1, GLIS2, GNAS, GNAZ, GNG3, GNG4, GNG8, GPC2, GPM6A, GPR153, GPR173, GRIN2D, GRM2, GTF2IP1, H3-3A,
HCN3, HNRNPA1P40, IGDCC3, IGFALS, IGFBPL1, INA, INSM2, IRGQ, ISLR2, KALRN, KHDRBS3, KIAA0408, KIF5C, KLC1, KLHDC8A, KLHL35, LEMD1, LENG9, LHX1, LHX2, LHX5, LHX9, LINGO1, LRCH2, LRRC55,
MAB21L3, MAP1B, MAP2, MAP6, MARCKSL1, MATCAP1, MEIS3, MEX3A, MIDN, MORN4, MPP3, MSANTD3-TMEFF1, MYEF2, MYT1, NACAD, NALF1, NAV1, NCAM1, NDN, NDUFA7, NDUFB8, NEDD4L, NEDD8, NEFM, NEFMP1,
NEUROD1, NEUROD4, NEUROG1, NFASC, NHLH2, NICOL1, NKAIN1, NKAIN4, NKX2-2, NKX6-2, NME7, NMNAT2, NNAT, NOL4, NOVA1, NPDC1, NPIPA3, NPM1P40, NPTX2, NSG2, ONECUT2, PAK3, PARM1, PAX6, PAX7,
PCBP4, PCDHA13, PGBD5, PGM5P2, PHF21B, PLEKHA6, POU3F2, POU3F3, PPP1R1A, PRMT8, PRR36, PRRG3, PSD2, PTH2, PTPRN2, RAB26, RBP1, RCOR2, REM2, RGMB, RHBDL3, RIMBP2, RIMS2, RND2, RNFT2,
ROBO2, ROBO3, RP11-283C24.2, RP11-296O14.1, RP11-306I1.1, RP11-325O24.5, RP11-536P16.2, RP5-878I13.1, RPAIN, RPL17P25, RPS15AP11, RPS15AP38, RSPO3, RUSC1, SBK1, SCG3, SCRT1, SEC11C, SEMA5B, SEPTIN3, SERF1B, SERP2, SETBP1, SEZ6L2, SHC2,
SIX3, SLC35E2B, SLIT1, SMPD3, SNN, SOBP, SOX11, SRGAP1, SRGAP3, SRPK2P1, SSBP3, SSTR2, ST18, ST8SIA2, STMN2, STMN3, STMN4, SVBP, SYT11, SYT13, TAGLN3, TBC1D24, TBR1, TCAF1, TMEM121B,
TMEM163, TMEM169, TMEM200C, TRIM67, TSPAN11, TTC3, TTC9B, TUBA1A, TUBAP2, TUBB2B, TUBB3, UBE2QL1, UCHL1, UNCX, VPS37D, WFIKKN1, XKR7, ZFHX2, ZFP41, ZFTA, ZNF302, ZNF48, ZNF618, ZSCAN18

Gene list: INSM1 human tf ARCHS4 coexpression
